microRNA set: SEPT7
Species: Homo sapiens
Database: miEAA, NPInter mature

microRNAs (130):
- hsa-miR-519d-3p
- hsa-miR-1257
- hsa-miR-30b-3p
- hsa-miR-4275
- hsa-miR-1303
- hsa-miR-379-3p
- hsa-miR-20a-3p
- hsa-miR-323b-3p
- hsa-miR-1289
- hsa-miR-526a-5p
- hsa-miR-4270
- hsa-miR-670-3p
- hsa-miR-3065-3p
- hsa-miR-7-2-3p
- hsa-miR-2117
- hsa-miR-376a-3p
- hsa-miR-106b-3p
- hsa-miR-381-3p
- hsa-miR-568
- hsa-miR-580-3p
- hsa-miR-4273
- hsa-miR-3123
- hsa-miR-30e-3p
- hsa-miR-513c-5p
- hsa-miR-182-3p
- hsa-miR-497-3p
- hsa-miR-1283
- hsa-miR-212-3p
- hsa-miR-126-3p
- hsa-miR-643
- hsa-miR-487a-3p
- hsa-miR-16-2-3p
- hsa-miR-376b-3p
- hsa-miR-33a-3p
- hsa-miR-513b-5p
- hsa-miR-1910-5p
- hsa-miR-582-3p
- hsa-miR-486-3p
- hsa-miR-509-3p
- hsa-miR-652-3p
- hsa-miR-196b-3p
- hsa-miR-590-3p
- hsa-miR-3128
- hsa-miR-877-3p
- hsa-miR-4325
- hsa-miR-93-3p
- hsa-miR-421
- hsa-miR-1321
- hsa-miR-141-3p
- hsa-miR-4327
- hsa-miR-300
- hsa-miR-384
- hsa-miR-942-5p
- hsa-miR-106a-3p
- hsa-miR-450b-3p
- hsa-miR-30c-1-3p
- hsa-miR-195-3p
- hsa-miR-514b-3p
- hsa-miR-331-3p
- hsa-miR-2054
- hsa-miR-3120-3p
- hsa-miR-217-5p
- hsa-miR-495-3p
- hsa-miR-1299
- hsa-miR-154-3p
- hsa-miR-129-2-3p
- hsa-miR-431-3p
- hsa-miR-3130-3p
- hsa-miR-203a-3p
- hsa-miR-374a-3p
- hsa-miR-1290
- hsa-miR-323a-3p
- hsa-miR-1236-3p
- hsa-miR-944
- hsa-miR-520d-3p
- hsa-miR-369-3p
- hsa-miR-520a-3p
- hsa-miR-412-3p
- hsa-miR-518d-3p
- hsa-miR-1253
- hsa-miR-548c-3p
- hsa-miR-892a
- hsa-miR-499a-3p
- hsa-miR-518f-3p
- hsa-miR-5590-3p
- hsa-miR-520c-3p
- hsa-miR-4782-3p
- hsa-miR-524-3p
- hsa-miR-493-3p
- hsa-miR-196a-3p
- hsa-miR-508-3p
- hsa-miR-509-3-5p
- hsa-miR-338-3p
- hsa-miR-132-3p
- hsa-miR-30d-3p
- hsa-miR-134-5p
- hsa-miR-539-5p
- hsa-miR-218-1-3p
- hsa-miR-3118
- hsa-miR-526b-3p
- hsa-miR-30a-3p
- hsa-miR-183-3p
- hsa-miR-20b-3p
- hsa-miR-6766-3p
- hsa-miR-105-3p
- hsa-miR-298
- hsa-miR-181a-2-3p
- hsa-miR-759
- hsa-miR-525-3p
- hsa-miR-3135a
- hsa-miR-335-3p
- hsa-miR-545-3p
- hsa-miR-656-3p
- hsa-miR-151a-3p
- hsa-miR-142-3p
- hsa-miR-219a-1-3p
- hsa-miR-655-3p
- hsa-miR-33b-3p
- hsa-miR-17-3p
- hsa-miR-3132
- hsa-miR-448
- hsa-miR-101-3p
- hsa-miR-586
- hsa-miR-589-3p
- hsa-miR-3152-3p
- hsa-miR-3180-3p
- hsa-miR-128-3p
- hsa-miR-3162-5p
- hsa-miR-610
- hsa-miR-3164
